# ZFP2 (ZFP2 zinc finger protein)

Organism: Homo sapiens
Source: ChEA3 tissue library, ovary
Content: genes co-expressed with the factor in samples of this tissue

Co-expressed genes (300):
OR13E1P, RP11-411B10.8, UCMA, TREML1, RP11-530A18.1, RPS3AP24, RP3-341D10.1, PLS3, OR5J1P, RAD17P1, CTSL3P, CTD-2014N11.1, RP11-552O4.2, RP11-1360M22.10, RP11-14J7.7, RP11-478L17.1, SRP68P2, RP11-325M4.2, AC092646.2, RP11-154P18.2, RANP7, AP000925.2, OR7E105P, SLX9P1, CFAP53,
SYF2P2, RPL21P43, MYMK, RP1-281H8.3, ARSFP1, CFAP144, KRT16P4, PTGES3P4, OR56A4, RP11-451O13.1, ANXA2P1, TPT1P13, VN1R108P, RP11-84O12.2, RP11-2J18.1, RP11-90H3.2, UBE2NP1, RAP1AP, TCEAL2, MOXD1, RP11-297L17.6, PSAT1P1, USP17L12, NUDT10, RP11-146N23.1,
USP17L5, AC115115.4, CTA-440B3.1, RP11-334A14.2, AC010980.2, AC027612.1, USP17L27, USP17L28, USP17L29, USP17L30, WWP1P1, AC012501.3, NIPA2P1, RP11-643G16.4, RP11-346J10.3, RP11-363H12.1, OSTN, RPS4XP10, PHB1P8, LEPR, RP4-562J12.1, RPL23AP21, CTC-543D15.1, IGLV2-34, RPS24P6,
NT5CP1, RP11-864N7.2, AP1B1P1, NCR2, YWHAZP6, ALG1L8P, RP4-635A23.4, VWC2L, KIR2DS5, CTD-3105H18.18, ASS1P12, FKBP4P1, NUFIP1P1, AP000721.4, RP11-411B10.4, GUCA1B, SIRT1, LRRC37A15P, ZNF491, CCT6P4, RP11-445P17.5, WDR82P2, TSNAXIP1, RP11-382N13.3, ENPP7P6,
RP11-278C7.1, KRT8P29, BANF1P3, C5orf46, ATP5F1AP10, RP11-262D11.2, RP11-423E7.1, OR2K2, SLC6A4, PMS2P9, STX2, RASGEF1A, RPL31P12, MAGOH2P, BRD7P2, RP11-130L8.3, TAF5L, RP11-568G11.4, VNN3P, RP11-674I16.1, BSND, C8orf48, PMS2P10, DEPDC4, WASF3,
MTMR7, SGTB, NPM1P19, TERF2IP, RP11-536C10.10, LAPTM4BP1, SRL, ARL13A, CRISP2, MYL12BP1, RTN3P1, MISO1, RP11-92K2.2, FTH1P10, POTEA, RP11-165H4.2, PTMAP3, RPEL1, SLC66A1LP, NAPSA, PA2G4P4, HMGB1P26, KCTD9P4, ARAP1, TXK,
RPL21P17, C11orf87, METTL21EP, MAIP1, KRTAP5-7, RP11-124L9.6, KCNK7, STK38, AC007325.3, AC023491.1, CCDC89, RP11-2H8.3, RPS9P1, LYPD8, CDKAL1, LUC7L2, IGLV1-50, CTD-3092A11.1, ST13P15, IL9R, RP11-252A24.2, AC092155.1, SLC25A6P5, KLRG1, RECK,
AC096579.13, AC113404.1, C19orf67, VCX3B, SMURF2P1, KLF2P1, HNRNPCL1, RP11-480G7.2, CH17-258A22.4, ACD, HTRA4, EN1, CREM, PRDX3P4, HPS4, CSTF3, EIF5AP2, GAPDHP60, RPL7P37, RPL7P38, NKG7, AC013470.8, NPM1P27, RP11-153M7.1, HSPB2-C11orf52,
PXDNL, TBX15, FMN2, DHX40P1, TRPC4, FAM161B, RP11-673E1.3, ACTBP7, KRTCAP3, ZNF695, ZNF32, RP11-154D3.1, IFT54, ARHGAP19-SLIT1, RP11-88E18.1, FAM90A17, KRT8P4, NAP1L4P1, RWDD3, TMX3, TBC1D26, PRR13P5, ZNF343, ZNF354C, MARVELD3,
IQCB1, PCP2, NUCB2, CRHR1, RP11-685B14.1, R3HDM2, RP11-404K5.2, XX-CR54.1, KMT5A, IFI16, GUSBP9, CAP1P2, ALG9, DUSP15, PPP1R12A, NPM1P25, HIF1A, PDCD6IPP1, PIEZO1P2, KRT18P37, BCLAF1P1, EFCAB9, RP11-561N12.1, AGTR1, SLC9D1,
GLUD1P2, WDR41, LRIF1, AC020915.2, AC004967.7, SERPINB10, VRK2, DHFRP1, CCT6P2, RP5-859M6.1, ZNF600, MYL12AP1, ICE2P1, ZNF620, RPS15AP6, PNLIPRP1, RP11-173M1.5, UBE2D3P3, AC005105.2, OR13C6P, GPR35, CIBAR1, CLK2P1, AC008686.1, KIR3DX1,
ZBED11, RPS4XP13, RP11-736I10.2, THPO, YWHAZP7, VPS4B, CTD-2509G16.3, ZNF480, CFAP52, CHTF8P1, RP11-20P5.2, CHCHD2P8, DNAJA1P4, CTD-2311B13.10, USP47, RP11-347H15.2, CICP19, SEPTIN8, MSL3, RP11-113D6.10, TMTC3, CYP20A1, ZNF285BP, CPSF7, RP11-438O11.1
